# VINORELBINE TARTRATE

Organism: Homo sapiens
Source: DGIdb

Targets (17):
- AR (androgen receptor): DTC
- JUN (Jun proto-oncogene, AP-1 transcription factor subunit): DTC
- TUBA1A (tubulin alpha 1a): inhibitor; ChEMBL
- TUBA1B (tubulin alpha 1b): inhibitor; ChEMBL
- TUBA1C (tubulin alpha 1c): inhibitor; ChEMBL
- TUBA3C (tubulin alpha 3c): inhibitor; ChEMBL
- TUBA3E (tubulin alpha 3e): inhibitor; ChEMBL
- TUBA4A (tubulin alpha 4a): inhibitor; ChEMBL
- TUBB (tubulin beta class I): inhibitor; ChEMBL
- TUBB1 (tubulin beta 1 class VI): inhibitor; ChEMBL
- TUBB2A (tubulin beta 2A class IIa): inhibitor; ChEMBL
- TUBB2B (tubulin beta 2B class IIb): inhibitor; ChEMBL
- TUBB3 (tubulin beta 3 class III): inhibitor; ChEMBL
- TUBB4A (tubulin beta 4A class IVa): inhibitor; ChEMBL
- TUBB4B (tubulin beta 4B class IVb): inhibitor; ChEMBL
- TUBB6 (tubulin beta 6 class V): inhibitor; ChEMBL
- TUBB8 (tubulin beta 8 class VIII): inhibitor; ChEMBL
